regulation of cellular process
Mus musculus, miEAA, miRPathDB GO Biological process mature

microRNAs (19):
mmu-miR-100-3p, mmu-miR-1191b-3p, mmu-miR-133b-3p, mmu-miR-186-5p, mmu-miR-1905, mmu-miR-1932, mmu-miR-1936, mmu-miR-1960, mmu-miR-3080-3p, mmu-miR-34b-3p, mmu-miR-369-5p, mmu-miR-450a-5p, mmu-miR-466b-5p, mmu-miR-466c-5p, mmu-miR-466o-5p, mmu-miR-540-5p, mmu-miR-7085-3p, mmu-miR-713, mmu-miR-7650-3p
